# corticotropin-releasing hormone receptor binding

Organism: Sus scrofa
Source: Gene Ontology annotations
Aspect: molecular function
Evidence codes: IBA biological aspect of ancestor

Binding to a receptor for corticotropin-releasing hormone (CRH), a polypeptide hormone involved in the stress response. It is released by the hypothalamus and stimulates the release of corticotropin by the anterior pituitary gland.

Genes annotated directly (1):
- UCN2 (urocortin 2): enables, IBA

Further genes annotated to more specific terms (3):
CRH, GNAO1, UCN

Identifier: GO:0051429
Synonyms: corticotropin releasing factor receptor binding; corticotropin-releasing factor receptor binding; CRF receptor binding; CRH receptor binding; CRHR binding
Parent terms: is a peptide hormone receptor binding; is a neuropeptide receptor binding
Child terms with annotated genes: corticotropin-releasing hormone receptor 1 binding (3); corticotropin-releasing hormone receptor 2 binding (3)
